PID_TCR_CALCIUM_PATHWAY
Rattus norvegicus, MSigDB C2, Enrichment Map gene sets

Note: members projected from human orthologs

Genes (25):
Akap5, Batf3, Cabin1, Cd40lg, Chp1, Csf2, Faslg, Fkbp1a, Fos, Fosl1, Ifng, Il2, Il2ra, Il4, Jun, Junb, Nfatc2, Nfatc3, Pou2f1, Ppp3ca, Ppp3cb, Ppp3r1, Prkaca, Ptgs2, Rcan2
